Organism: Homo sapiens
Source: HGNC gene groups

Members (3):
- ACER2 (alkaline ceramidase 2)
- ACER1 (alkaline ceramidase 1)
- ACER3 (alkaline ceramidase 3)

Gene group: Alkaline ceramidases (ACER)
Alkaline ceramidases (EC 3.5.1.23) catalyse the following reaction: N-acylsphingosine + H(2)O  a carboxylate + sphingosine. References: PMID:18619555.
Identifier: HGNC group 400
